GO term: positive regulation of oskar mRNA translation
Species: Drosophila melanogaster
Database: Gene Ontology annotations
Description: Any process that activates or increases the frequency, rate or extent of oskar mRNA translation.
Identifier: GO:0046012
Synonyms: up regulation of oskar mRNA translation; up-regulation of oskar mRNA translation; upregulation of oskar mRNA translation
Parent terms: is a positive regulation of translation; is a regulation of oskar mRNA translation
Aspect: biological process
Evidence codes: IMP mutant phenotype; NAS non-traceable author statement

Genes annotated directly (5):
- aub (aubergine): involved in, NAS PMID:12655640
- bru1 (bruno 1): involved in, IMP (has input osk; occurs in germ plasm; positively regulates germ plasm assembly) PMID:38608012
- vas (vasa): involved in, NAS PMID:12655640
- Mkrn1 (Makorin 1): involved in, IMP PMID:31978041
- orb (oo18 RNA-binding protein): involved in, IMP PMID:12538512
